Organism: Mus musculus
Source: Mouse Genome Informatics, Mammalian Phenotype annotations of single-gene genotypes

Genes whose perturbation gives this phenotype (4):
- Arl6 (ADP-ribosylation factor-like 6): Arl6<tm2Vcs>/Arl6<tm2Vcs> PMID:27170093
- Cdon (cell adhesion associated, oncogene regulated): Cdon<tm1Rsk>/Cdon<tm1Rsk> PMID:12620190; Cdon<tm2Rsk>/Cdon<tm2Rsk> PMID:12620190
- Chuk (conserved helix-loop-helix ubiquitous kinase): Chuk<tm1Mka>/Chuk<tm1Mka> PMID:10195896
- Pak1ip1 (PAK1 interacting protein 1): Pak1ip1<mray>/Pak1ip1<mray> PMID:23935987

Further genes annotated to more specific terms (7):
- Wdr11 (WD repeat domain 11)
- Csgalnact1 (chondroitin sulfate N-acetylgalactosaminyltransferase 1)
- lgl (legless)
- Prtg (protogenin)
- Gli3 (GLI-Kruppel family member GLI3)
- Pdgfc (platelet-derived growth factor, C polypeptide)
- Dlx5 (distal-less homeobox 5)

Phenotype: small nasal septum
reduced size of the dividing wall that runs down the midline of the nose, separating the nasal cavity into the two nostrils
Identifier: MP:0030197
Synonyms: decreased nasal septum size; reduced nasal septum size
Parent terms: is a abnormal nasal septum morphology
Child terms with annotated genes: nasal septum hypoplasia (2); short nasal septum (4); thin nasal septum (2)
